PROX1
Homo sapiens, miEAA, miRTarBase mature

microRNAs (33):
hsa-miR-466 hsa-miR-4666a-5p hsa-miR-148b-3p hsa-miR-5011-5p hsa-miR-3973 hsa-miR-6867-5p hsa-miR-181a-5p hsa-miR-670-5p hsa-miR-888-5p hsa-miR-567 hsa-miR-5589-3p hsa-miR-3924 hsa-miR-877-5p hsa-miR-8070 hsa-miR-4787-3p hsa-miR-4432 hsa-miR-2681-5p hsa-miR-4501 hsa-miR-7161-5p hsa-miR-520g-3p hsa-miR-297 hsa-miR-335-5p hsa-miR-520h hsa-miR-574-5p hsa-miR-548u
hsa-miR-377-3p hsa-miR-198 hsa-miR-6507-3p hsa-miR-1277-5p hsa-miR-190a-3p hsa-miR-223-5p hsa-miR-489-3p hsa-miR-675-3p
